locomotion involved in locomotory behavior
Drosophila melanogaster, Gene Ontology annotations

Self-propelled movement of a cell or organism from one location to another in a behavioral context; the aspect of locomotory behavior having to do with movement.

Identifier: GO:0031987
Synonyms: locomotion during locomotory behaviour
Parent terms: is a locomotion; part of locomotory behavior
Aspect: biological process
Evidence codes: IMP mutant phenotype

Genes annotated directly (2):
- mir-279 (mir-279 stem loop): involved in, IMP PMID:18713854
- mir-317 (mir-317 stem loop): involved in, IMP PMID:18713854
